COQ6 (Homo sapiens): relations recorded in curated interaction databases

COQ6 interacts with AGR2 (BioGRID) [PMID 30575818]; AK4 (BioGRID) [PMID 33961781]; AMACR (BioGRID) [PMID 33961781]; APP (BioGRID) [PMID 21832049]; ARSL (IntAct/BioGRID/HPRD) [PMID 16169070]; ATP5F1C (BioGRID) [PMID 27499296]; ATP5F1E (BioGRID) [PMID 27499296]; ATP5PF (BioGRID) [PMID 27499296]; B9D1 (IntAct/BioGRID) [PMID 26638075]; BCKDHA (BioGRID) [PMID 27499296]; BOLA3 (BioGRID) [PMID 27499296]; C1QBP (BioGRID) [PMID 27499296]; CDK2 (BioGRID) [PMID 21319273]; CHCHD2 (BioGRID) [PMID 27499296]; CLPP (BioGRID) [PMID 31056398, 32628020]; COQ3 (BioGRID) [PMID 26344197, 27499296]; COQ4 (BioGRID) [PMID 27499296]; COQ5 (BioGRID) [PMID 27499296]; COQ8A (BioGRID) [PMID 27499296]; COQ8B (BioGRID) [PMID 27499296]; COQ9 (BioGRID) [PMID 27499296]; CYCS (BioGRID) [PMID 27499296]; ECH1 (BioGRID) [PMID 27499296]; ETFA (BioGRID) [PMID 27499296]; FAHD1 (BioGRID) [PMID 33961781].
COQ6 interacts with FUS (IntAct) [PMID 27460707]; GPR182 (BioGRID) [PMID 33961781]; H2AC11 (BioGRID) [PMID 33961781]; H2AC13 (BioGRID) [PMID 33961781]; H2AC15 (BioGRID) [PMID 33961781]; H2AC16 (BioGRID) [PMID 33961781]; H2AC17 (BioGRID) [PMID 33961781]; HNF4A (BIND) [PMID 14988562]; IGHM (BioGRID) [PMID 33961781]; MGARP (BioGRID) [PMID 33961781]; MLYCD (BioGRID) [PMID 27499296]; MRPL13 (BioGRID) [PMID 27499296]; MYC (BioGRID) [PMID 35013218]; NDUFAF5 (BioGRID) [PMID 27499296]; NIT2 (BioGRID) [PMID 27499296]; NRDC (BioGRID) [PMID 27499296]; OPTN (BioGRID) [PMID 33545068]; PALM (IntAct/BioGRID) [PMID 30021884]; PLEKHA4 (BioGRID) [PMID 31091453]; PMPCA (BioGRID) [PMID 27499296]; PMPCB (BioGRID) [PMID 27499296]; POLDIP2 (BioGRID) [PMID 27499296]; PRKAR1A (IntAct/BioGRID) [PMID 31980649]; PRKN (BioGRID) [PMID 35256949, 35509820]; QRSL1 (BioGRID) [PMID 33961781].
COQ6 interacts with RYBP (IntAct) [PMID 34316702]; SCGB2A2 (BioGRID) [PMID 33961781]; TMEM70 (IntAct/BioGRID) [PMID 28514442, 33961781]; TRAP1 (BioGRID) [PMID 34079125]; TRIM67 (BioGRID) [PMID 36215168]; TSPYL6 (IntAct/BioGRID) [PMID 28514442, 33961781]; ZBTB16 (IntAct/BioGRID/HPRD) [PMID 16169070]; ZRANB1 (BioGRID) [PMID 35944360].
COQ6 is affected by FAD(3-) (IntAct) [PMID 14681455]; iron cation (IntAct) [PMID 14681455].
COQ6 is in a complex with COQ3 (IntAct) [PMID 14681455]; COQ4 (IntAct) [PMID 14681455]; COQ5 (IntAct) [PMID 14681455]; COQ7 (IntAct) [PMID 14681455]; COQ9 (IntAct) [PMID 14681455].